# NFE2L2 regulating anti-oxidant/detoxification enzymes

Organism: Homo sapiens
Source: Harmonizome dataset Reactome Pathways 2024
Set type: pathway
Association: protein-pathway associations from curated pathways
Measurement: association by literature curation

Genes (19):
- ATF4 (activating transcription factor 4)
- SLC7A11 (solute carrier family 7 member 11)
- NFE2L2 (NFE2 like bZIP transcription factor 2)
- BACH1 (BTB domain and CNC homolog 1)
- MAFK (MAF bZIP transcription factor K)
- GCLM (glutamate-cysteine ligase modifier subunit)
- EP300 (EP300 lysine acetyltransferase)
- GCLC (glutamate-cysteine ligase catalytic subunit)
- NQO1 (NAD(P)H quinone dehydrogenase 1)
- PRDX1 (peroxiredoxin 1)
- GSTA1 (glutathione S-transferase alpha 1)
- HMOX1 (heme oxygenase 1)
- TXN (thioredoxin)
- GSTA3 (glutathione S-transferase alpha 3)
- SOD3 (superoxide dismutase 3)
- SRXN1 (sulfiredoxin 1)
- CREBBP (CREB binding lysine acetyltransferase)
- TXNRD1 (thioredoxin reductase 1)
- GSR (glutathione-disulfide reductase)

Link: https://reactome.org/PathwayBrowser/#/R-HSA-9818027
